GO term: chondroitin-glucuronate 5-epimerase activity
Species: Xenopus tropicalis
Database: Gene Ontology annotations
Description: Catalysis of the reaction: chondroitin D-glucuronate = dermatan L-iduronate.
Identifier: GO:0047757
Parent terms: is a racemase and epimerase activity, acting on carbohydrates and derivatives
Aspect: molecular function
Evidence codes: IBA biological aspect of ancestor; IEA electronic annotation

Genes annotated directly (2):
- dse (dermatan sulfate epimerase): enables, IEA; IBA
- dsel (dermatan sulfate epimerase like): enables, IBA
